Intrahepatic Cholangiocarcinoma
Homo sapiens, DisGeNET, curated associations

UMLS: C0345905
Class: Neoplastic Process

Associated genes (24):
- KRAS (KRas proto-oncogene, GTPase): score 0.60; CTD; 2 papers
- TP53 (tumor protein p53): score 0.60; CTD; 1 papers
- EGFR (epidermal growth factor receptor): score 0.40; CTD; 1 papers
- FGFR2 (fibroblast growth factor receptor 2): score 0.40; CTD; 1 papers
- IDH1 (isocitrate dehydrogenase (NADP(+)) 1): score 0.40; CTD; 1 papers
- IDH2 (isocitrate dehydrogenase (NADP(+)) 2): score 0.40; CTD; 1 papers
- BAP1 (BRCA1 associated deubiquitinase 1): score 0.40; CTD; 2 papers
- ERBB2 (erb-b2 receptor tyrosine kinase 2): score 0.38; CTD; 1 papers
- SMAD4 (SMAD family member 4): score 0.37; CTD; 1 papers
- ARID1A (AT-rich interaction domain 1A): score 0.37; CTD; 1 papers
- PBRM1 (polybromo 1): score 0.37; CTD; 1 papers
- GNAS (GNAS complex locus): score 0.33; CTD; 1 papers
- IL6 (interleukin 6): score 0.33; CTD; 1 papers
- PTEN (phosphatase and tensin homolog): score 0.32; CTD; 1 papers
- PRKACB (protein kinase cAMP-activated catalytic subunit beta): score 0.31; CTD; 1 papers
- RNF43 (ring finger protein 43): score 0.31; CTD; 1 papers
- NOS2 (nitric oxide synthase 2): score 0.30; CTD; 1 papers
- PEG3 (paternally expressed 3): score 0.30; CTD; 1 papers
- PRKACA (protein kinase cAMP-activated catalytic subunit alpha): score 0.30; CTD; 1 papers
- PTGS2 (prostaglandin-endoperoxide synthase 2): score 0.30; CTD; 1 papers
- ROBO2 (roundabout guidance receptor 2): score 0.30; CTD; 1 papers
- SLC5A5 (solute carrier family 5 member 5): score 0.30; CTD; 1 papers
- MSLN (mesothelin): score 0.30; CTD; 1 papers
- KMT2C (lysine methyltransferase 2C): score 0.30; CTD; 1 papers
